# NCIH1618

Organism: Homo sapiens
Source: Harmonizome dataset CCLE Cell Line Gene Expression Profiles
Set type: cell line
Association: gene-cell line associations by differential expression of gene across cell lines
Measurement: gene expression by microarray

disease: carcinoma; small cell lung cancer (lung primary) (Cell Line Ontology, CLO_0008004)

High expression (389):
GPR12, KRTAP3-2, KRTAP3-3, LOC389906, DLK1, KRT40, PCSK2, ADRA2A, TOX3, H2BC9, PLEKHM1, ZNF706, MARCHF5, CRYBA2, GAD2, PGBD5, GHRH, LIPF, AGL, KRTAP3-1, DOP1A, SMC5, SANBR, OFD1, SKA2,
MAU2, KLHL1, TOP2A, DOK6, KLK12, RBBP7, ZNF682, LOC100507351, ATG4D, ALMS1, H3-3B, OVOL2, ACVR2A, ZNF713, RAB9B, SMARCE1, ZBED8L, MBNL3, H3C3, INSM1, H3C7, IGSF9, DLL1, BPIFA1, ZFP14,
POU4F1, LOC90834, SPATA33, ZBTB8B, SOCS7, ARL6IP1, NUF2, SLCO6A1, MIAT, NOL4, CHD6, NOS2, UNC80, DPP6, EIF1AX, KLK11, CEP41, KRT76, TCEAL2, SFTPD, UBE2QL1, MAF, C10orf95, RCAN2, TMEM255B,
ALX3, CTPS2, SVBP, TULP4, SHISAL1, RNF146, SNX16, TUBB2B, ID4, ZDHHC8BP, TOX, FOXN4, ZNF287, VEZF1, HSBP1, CDKN2D, SOX1, DYNLT2B, ZNF112, GPATCH8, MYO3A, EMSY, IRX2, TSPYL4, TLE2,
CDKN1B, PRDX2, GDAP1, FIG4, CRY1, TAF15, ISL1, DCAKD, STOX1, TRAPPC8, MDH1B, STK39, WDTC1, LIFR, ATCAY, MADD, GRIP2, RBM8A, CEP192, OTX2, CDK19, EFCAB6, LRRCC1, MUM1, BRINP2,
SAXO6, TLE5, EPHA10, PCDH19, C12orf56, HHATL, SC5D, PIN4, TCF12, FIMP1, ENY2, REPS1, GPR6, KIF19, ERICH5, KDM4B, CCP110, ATRX, RFX1, SNAP91, MSI1, RIMS2, RBMX, KHDRBS1, ASH1L,
LOC100130856, HECTD4, SNRPE, BTBD17, KCNA1, HDAC2, PGAP1, PPM1D, LCA5, VPS13B, PHIP, EP300, ZNF223, RBP1, GADD45G, CTXN1, ELAVL3, SNHG28, SALL3, RHOT1, LOC400692, USP27X, SDK1, ZNF397, GPR19,
PCP4, FLJ22184, ZNF606, ANKRD6, LOC645321, SOX4, RNF217-AS1, SGTA, TDRKH, RBM26, ZNF672, GZF1, MBD2, CPA2, LRRC55, RBM4B, PCP4L1, ARMH4, ZNF554, TMSB15B, NFYB, SYT7, SMAD4, ZNF540, FBXO43,
LOC440434, TIA1, LHFPL3, C2CD4C, ZNF254, GLRA3, IRAK1BP1, YJU2B, AHI1, PAFAH1B3, C17orf75, UNK, CYP4X1, BICRA, DLX3, MARCHF6, MUC15, ZNF251, ZNF711, HDHD2, FUT9, LINC02210, RUNDC1, CEP76, LINC00242,
SPAG5, EBF4, ZNF334, CENPF, WNK3, CFAP91, PHOSPHO2, MAST2, STMN3, TARDBP, MID2, TCEAL7, TSPYL1, MCRIP1, MTCL3, CEP350, FAM66C, SARM1, SLC17A6, TAF5, CRACDL, GKAP1, PHF10, ADGRL1, CYTH2,
SIAH3, ZNF250, LRRC4, PCSK1N, SRRM4, C9orf72, RIPPLY3, CENPU, ITGA9, MATCAP1, CCNE2, PLA2G12A, PRPSAP2, SP2, KAT6A, ZNF667, GDI1, GRM1, NCOA6, KLC2, RTKN2, CACNA1E, MYCL, ATP9B, DHX40,
CYP26A1, ZNF135, ASXL3, NDUFC2, ZNF271P, HNRNPH3, NUAK1, SLX4IP, ZNF358, MTURN, MAP6, RGS7BP, NEURL1B, GTF2H5, TMSB15A, SCN9A, GRM8, VWF, SYT11, CNTN4, ZC2HC1A, SHC2, PIMREG, DDX5, TBX3,
MAP1LC3A, LGR6, MARK1, NAE1, POLD3, ELOVL4, AK9, RAB11B, HACE1, ZNF266, RIPPLY2, CIC, RTL5, ZNF302, PTBP1, ZBBX, ZNF627, SBK1, ZSCAN12P1, SUMO1, DCLK1, ARL3, TTBK1, TAGLN3, FBXL3,
SLC71A1, ENOX2, CEP152, ASRGL1, SMC3, GNB1, BEX5, TDRD6, IPO9, CUL3, FMO6P, CCDC177, LOC100130950, LOC728392, ID2, TIGD3, GPRASP1, CEP78, NXF1, GARIN5A, CPNE4, ADCYAP1, KRTAP4-4, ZNF620, SUZ12,
NUP188, VPS35, DBH, REV3L, MBD1, ELAPOR1, CALML3, LOC100505782, ABCA11P, KRT10, TAL2, ZBED11, PRELID3A, LPIN2, RBM14, TECTA, ZSCAN18, FAM120B, PSMC2, UBQLN2, INTS8, ZNF821, SH3GL2, HMGN3, C19orf18,
CDKN2C, GRM3, RTL6, SIX1, LOC100507530, SUMO4, SAMD11, TYMSOS, IGSF21, METTL4, MAGEE1, CAMSAP1, EPS15L1, POLR2K

Low expression (352):
USP47, SLC67A1, TEX56P, PREX2, NOP16, LRRFIP1, CDC123, CORIN, SCNN1D, EIF4E2, SOCS1, PCDHA2, SLC39A14, PRLH, ATG16L1, TMEM196, LOC100129104, STAB2, HAND2-AS1, TRIP12, GYPE, SH2D1B, ALOX15B, NLGN4Y, WNT16,
NMD3, PITRM1, GH2, SSR3, GP5, MFF, PFKFB3, LOC441601, LALBA, FGA, TENT5D, GIGYF2, MYC, LOC100130691, ENO1, ADPGK, LY6G6D, ANXA9, TM4SF20, PPP3CC, ABCF3, GM2A, NTRK2, RAP2B, LOC100506571,
SLC25A37, RPL22L1, SLC35C1, NUCLEOLIN, GBP1P1, LRAT, RACK1, CANX, OR51E2, PVT1, ETF1, MAGEB1, TEAD1, HK3, FUT6, P4HA1, OMP, TIGD6, MIR23AHG, HGF, RNPEPL1, NUDT18, FBH1, LOC283914, PCTP,
XRCC4, CTSC, MECR, THAP4, GTPBP4, INGX, NXPE1, GMPPA, ANGPTL7, LMAN2, SKAP1, TNNT3, RRN3P3, KRTAP10-11, TXN, NUDT5, PLXNB3, IPMK, IRAK2, GDI2, ZNF593, CSRNP1, SLC39A12, MORN1, CAPN10,
MUSK, LDHC, MCRIP2, EPHA3, LAMA2, DDX41, MPG, MYO1F, PIEZO1, TAS2R13, LCN2, HRH2, CTNNA3, RPL4, IQSEC1, COPS8, PLCB2, MATK, SEPTIN2, STUB1, ALDOA, SLC45A3, FEZ2, ITM2A, AGFG1,
ENKUR, P2RY1, ZPR1, DMP1, PHOX2A, OR2F2, LOC643733, AKAP7, FAH, FXYD1, TMEM167A, OR1J4, TLR8, JPH4, TFRC, RGR, IMP4, ADGRE5, HELB, DHH, PPP1R7, LINS1, TAF10, PGBD4, ERLIN2,
GPATCH4, DDI1, PIP4K2A, LOC100506530, DIS3L2, ATP6V1G3, IDUA, SLC26A6, CYP4F11, JADE2, MRPS27, MORN5, CRTAP, CLINT1, UPP1, PFKP, CLEC3A, MYH8, MBNL1, LDAF1, TRIM68, DCAF4, MFAP3, WDR37, CLDN6,
MSMB, PMM2, FOXK1, THG1L, CCN4, LRFN1, KCNE5, MAN2C1, UPK1B, SCARB1, RSU1, CHST13, CD58, EEF2K, SYNDIG1L, DRC5, NAT1, BFAR, HLA-E, PPIB, RRP8, LPP-AS2, AVEN, RPP40, TRAF3,
PLEKHA4, CLEC12A, MYRF, ADAD2, PCDHB8, NOP10, BHLHE40, NCCRP1, TELO2, TBX6, GSX1, RHBDF2, WARS2, APRT, ATP2B2, UTP15, RASA3, CCDC78, SFT2D1, DPAGT1, SORBS3, ICAM3, TPSD1, SIAE, MGAT5,
KRTDAP, LSM11, POLR1F, OGT, IQCF2, GJD2, LUZP2, C1QA, IKBKE, CST4, KCNJ12, TNIP1, MRPL44, MAP4, SNHG3, MRPS34, TMEM126A, LNPEP, HAPLN3, NCBP2, LARP4B, RGS10, IDI2-AS1, ADH6, CD99,
CINP, TYSND1, HSF5, CPN2, ZNF460, ZNF536, MRPL17, VPS33B, PARP3, APCDD1, GGTLC1, PKD2L1, IMP3, TMEM248, G3BP1, ERF, RPS6KA4, IFNA6, SECTM1, CP, LOC255654, TMEM120B, NAT2, CAB39, RGS11,
NTRK1, L1TD1, PDE6A, RELL1, FBXO22, IFRD2, EEF1D, GSTK1, CAHM, EGR4, SPAG17, TMEM120A, PLIN3, ARSF, RPL13, GIP, FDXACB1, TTC1, RNF7, WDR46, PSCA, PIGQ, CCDC85B, THEMIS, PABPC4,
NEURL2, SCAMP2, CARS1, LY6E, CCDC102A, MUC7, PEX16, MIR99AHG, PAX7, TCF15, ZBTB20-AS1, QPCTL, CEACAM8, HMGN5, RPP38, LEFTY2, PCDH7, HIGD2A, SUGCT, LINC00052, ERGIC1, CYP24A1, CPEB2, GDNF, TNS3,
NKAIN3, ANGPTL1, ANKRD34A, PRR34, TMEM41A, CLEC12B, SHISA6, CCDC68, CTBS, IL1A, POSTN, IL36B, GLS, ADGRG7, GRIA3, DIPK2A, GSR, RPE, NPBWR2, REST, MPV17, LOC100506974, SLC27A1, L3HYPDH, KCNQ1OT1,
KRT79, LHX9
